Organism: Homo sapiens
Source: miEAA, GO Annotations indirect mature

microRNAs (8):
- hsa-miR-151a-5p
- hsa-miR-151b
- hsa-miR-335-5p
- hsa-miR-4256
- hsa-miR-449b-3p
- hsa-miR-4750-3p
- hsa-miR-4786-3p
- hsa-miR-505-5p

microRNA set: nuclear fragmentation involved in apoptotic nuclear change (GO:0030264)
